Organism: Rattus norvegicus
Source: Gene Ontology annotations
Aspect: molecular function
Evidence codes: IEA electronic annotation; ISO sequence orthology; TAS traceable author statement

Genes annotated directly (6):
- Ptgdr: enables, TAS PMID:9721719
- Ptgdrl1: enables, TAS PMID:9721719
- Ptger1: enables, IEA
- Ptger3: enables, IEA
- Ptger4: enables, IEA
- Slc22a22 (solute carrier family 22 member 22): enables, ISO

Further genes annotated to more specific terms (5):
- Hpgd (15-hydroxyprostaglandin dehydrogenase)
- Ptgdr2
- Ptger2
- Ptgfr
- Ptgir

GO term: prostaglandin receptor activity
Combining with a prostaglandin (PG) to initiate a change in cell activity.
Identifier: GO:0004955
Parent terms: is a prostanoid receptor activity
Child terms with annotated genes: prostaglandin J receptor activity (3); prostaglandin D receptor activity (3); prostaglandin E receptor activity (5); prostaglandin F receptor activity (2); prostacyclin receptor activity (1)
